Organism: Homo sapiens
Source: Harmonizome dataset GeneRIF Biological Term Annotations
Set type: biological term
Association: gene-biological term associations from literature-supported statements describing functions of genes
Measurement: association by literature curation

Genes (17):
- AR (androgen receptor)
- BIRC5 (baculoviral IAP repeat containing 5)
- CAPN1 (calpain 1)
- CSNK2A1 (casein kinase 2 alpha 1)
- CXCR4 (C-X-C motif chemokine receptor 4)
- ERCC1 (ERCC excision repair 1, endonuclease non-catalytic subunit)
- FGFR2 (fibroblast growth factor receptor 2)
- LRP1 (LDL receptor related protein 1)
- MAPK1 (mitogen-activated protein kinase 1)
- MMP2 (matrix metallopeptidase 2)
- MMP9 (matrix metallopeptidase 9)
- NFKB1 (nuclear factor kappa B subunit 1)
- P2RX7 (purinergic receptor P2X 7)
- PTP4A3 (protein tyrosine phosphatase 4A3)
- RAD51 (RAD51 recombinase)
- SLC31A1 (solute carrier family 31 member 1)
- STAT3 (signal transducer and activator of transcription 3)

Set: emodin
A member of the class of hydroxyanthraquinones that is 9,10-anthraquinone which is substituted by hydroxy groups at positions 1, 3, and 8 and by a methyl group at position 6. It is present in the roots and barks of numerous plants (particularly rhubarb and buckthorn), moulds, and lichens. It is an active ingredient of various Chinese herbs. (Chemical Entities of Biological Interest Ontology, CHEBI_42223)
